Organism: Homo sapiens
Source: Enrichr library ARCHS4 TFs Coexp
Set type: genes whose expression correlates most with the named gene across public RNA-seq samples
Resource: http://amp.pharm.mssm.edu/archs4

Genes (299):
SYT11, MTND1P9, AC083873.4, RPS6KL1, CXADR, FBXO38, MRPL32, MAP2, IFTAP, WSCD1, ZNF260, PSMC1P3, MEAK7, H4C10P, FZD3, AC074019.2, CD200, RP11-555K12.2, SLC1A3, SCAMP1, IRGM, CARM1LP, RNF222, BMS1P2, BMAL2,
RUFY2, OTOG, METTL22, ZNF544, SLC39A11, ZNF141, TMEM222, IL3RA, CCDC180, CTB-134H23.3, PDE6D, CTD-2521M24.13, SCNM1, MSH5-SAPCD1, ZNF22, PDXDC2P, LDHAP7, AL353898.1, MORN4, TTI2, LDHAP4, RPL7P45, ZNF665, RP4-635E18.9, ANTXR2,
SERF1B, RP11-19N8.2, PLSCR1, YTHDF3, AC090453.1, SHLD2P2, RP1-102E24.9, ENAM, ERP27, AC013262.1, NEIL2, RPE, IAH1, RP11-159F24.2, MTND2P13, MTND4P30, ZNF280C, CRLF2, AAMDC, GGNBP1, RPL35P4, GDPD5, RP11-17M15.2, DYNC1I2, FBXW10,
KNTC1, PCDHGA8, RPEL1, RPL31P52, PPP2CA, ACTR3P2, RP11-515E23.1, PCNX4, GPRASP3, ATP6V0A2, TUBB2B, NACAP7, LST1, TNRC18P2, RP11-231P20.2, RP11-570L14.1, ZNF492, EIF4EP2, AP003068.18, RP11-364M6.1, NUP37, PTPRB, TMEM68, ZNF532, TMEM78,
COX18, NOS1AP, C6orf163, BARD1, ACTL6A, KCNJ5, RP11-128B16.5, STK36, RP3-507I15.1, BNIP2, ZNF248, CROT, PTGIR, GLUD1P2, GMEB1, OLA1P3, IFT74, CDS2, TRIM36, RP11-366M4.15, RP1-283E3.4, CFDP1, TCF12, FSAF1, ATF2,
RP11-244E17.1, CATSPERB, SLC44A3-AS1, GNAQP1, LRRC36, USB1, NUGGC, ODCP, SPDYE5, AC008132.13, NR5A2, UBOX5, TRO, SHE, CTD-2547L16.3, MINDY2, ANKS1B, XPNPEP3, GAN, SANBR, GABPB2, ZNF470, PSMC1P12, ITM2A, PRORY,
CDH5, ANKRD50, NEK1, AC004980.7, FAM78B, VPS45, SLC36A3, RP11-648O15.1, AC110926.4, CDH2, IFITM4P, PRX, STIMATE-MUSTN1, FAM161B, PSMC1P2, RP2, SLITRK2, RP11-84A14.6, SDCCAG8, PAIP2, ZNF135, SOCS2, HYKK, FLJ42102, GET1,
ST13P5, SLC46A3, MFN1, GOLGA6L1, PSMC1P1, RPS26P52, RNFT2, RARRES2P2, STIMATE, MRAP2, RP11-536P16.2, LINC02210, CATIP, NBDY, BAALC, ENPP6, LDHAP3, RBM34, ATAT1, PAN3, GSG1, RPSAP67, HCG9P5, PCDHGA6, FAM234B,
AC098831.4, GSAP, KLHL7, GTF2IRD2P1, RP11-500M8.7, HBS1L, LRRD1, PCMTD2, MAP1LC3C, CSTF1, SPOP, CFAP299, BEAN1, PRPF39, C1orf56, FRG1BP, RP11-624J6.2, SMN1, CTD-2554C21.2, RPL7P33, SERF1A, HYPK, MCHR2, ASS1P1, NACAP2,
RP1-76C18.1, HSD11B1L, CTTNBP2NL, FRG1HP, SNCAIP, ST13P4, RP11-1G11.2, POU4F1, PROKR1, ADAM29, CPT1C, HMGCR, CTD-2501B8.1, CRMP1, NBPF1, FRG1EP, TUBA1A, RP3-391O22.3, FBXO46, STX2, SCAF11, IGFALS, ZNF300P1, SMIM20, C17orf75,
APBB2, SCHIP1, ARGLU1, STRIP1, RPSAP51, TCEANC, AMN1, ZFAND2B, CCDC92, PPP1R14A, ADGRL4, APLN, RP11-365F18.3, TMEM52B, RP11-234B24.6, AC005779.2, NPM1P47, RNF103-CHMP3, PJA1, DIPK2B, SDK2, MRPS14, CARD14, AC093106.4, SSBP2,
VENTXP4, ARHGEF15, AC156455.2, AL031664.1, RFTN1P1, ITSN2, PON2, CWC15, FNBP1L, FAM74A4, RP4-592A1.2, CTC-281F24.3, PI4KAP1, TUBB2A, RIMKLB, NREP, NAF1, INSR, FBXO3, COMMD3-BMI1, CIBAR1P2, SLC4A5, ZNF608, RP11-229P13.2

Gene list: SMAD1 human tf ARCHS4 coexpression
